Compound: GNF-PF-2298
Species: Homo sapiens
Database: DGIdb

Targets (7):
- ALDH1A1 (aldehyde dehydrogenase 1 family member A1): DTC
- APAF1 (apoptotic peptidase activating factor 1): DTC
- BAZ2B (bromodomain adjacent to zinc finger domain 2B): DTC
- KDM4A (lysine demethylase 4A): DTC
- MAPT (microtubule associated protein tau): DTC
- MITF (melanocyte inducing transcription factor): DTC
- USP1 (ubiquitin specific peptidase 1): DTC
